fbxo10
Homo sapiens, Harmonizome dataset GeneRIF Biological Term Annotations

F-box protein 10. Members of the F-box protein family, such as FBXO10, are characterized by an approximately 40-amino acid F-box motif. SCF complexes, formed by SKP1 (MIM 601434), cullin (see CUL1; MIM 603134), and F-box proteins, act as protein-ubiquitin ligases. F-box proteins interact with SKP1 through the F box, and they interact with ubiquitination targets through other protein interaction domains (Jin et al., 2004 [PubMed 15520277]).[supplied by OMIM, Mar 2008] (NCBI Entrez Gene Database, 26267)

Set type: biological term
Association: gene-biological term associations from literature-supported statements describing functions of genes
Measurement: association by literature curation

Genes (3):
FBXO10, PSIP1, NEWENTRY
